# ZNF480 (zinc finger protein 480)

Organism: Homo sapiens
Source: ChEA3, ARCHS4 co-expression library
Content: the 300 genes whose expression follows the factor's most closely across public RNA-seq samples

Co-expressed genes (300):
CFAP69, FBXO15, CCDC122, ADAM32, INTU, TIGD1, FAM228B, FRK, CCDC169, HTN1, TMEM212, RPAP2, NXNL2, KCNV1, ZNF471, SPTLC3, MIPOL1, GADL1, FSIP2, CCDC125, AKR1B15, TPH2, TRAPPC3L, SHISA9, B4GALNT2,
WDPCP, CLN5, SRD5A1, ZSCAN30, ASB3, DYNAP, TEX9, CYP46A1, ZNF37A, IGFL4, ATP9B, ZNF670-ZNF695, WTIP, EPPIN, ADAMTSL3, KIAA1328, ASTN2, PCDHA4, TMEM182, SPATA6L, POTEC, FGF13, FCRL5, ODF2L, MYLK3,
ZNF37BP, SULT1B1, CCDC144A, ACOT11, INO80C, EFCAB6, SZT2, CYSLTR1, APOL4, STK33, LDHAL6CP, XRCC2, TCAF2, HTRA4, PUS7L, REXO1L1P, NEDD4, CAPS2, ERVW-1, EFCAB3, GALR1, OLA1P3, ABCA9, FAM111B, MYORG,
SFT2D2, ZNF519, ANKRD20A3P, CCDC90B, KCNE4, DELEC1, CYB5R5, DDHD1, TTC7B, BLOC1S6, ZDHHC15, KIR3DX1, POU5F2, ASPA, HELB, ANKRD20A8P, MCF2L2, HTN3, HNRNPA1P54, EFHC1, ATP10B, ZNF562, RASEF, SHC4, SLC22A25,
GPR137C, ZNF780A, ANKRD20A19P, TMC2, CFAP54, ORC4, CYB5R4, TBC1D32, PARP15, ATXN3, RDH16, GRAMD4P3, CCDC30, TMEM45A, CCDC144BP, TTC34, WHAMMP3, LCLAT1, GSTO2, PRDM5, KCNB1, ANKRD36BP2, GLIPR1L2, ATP5F1AP10, EYS,
MORC4, SLFN12L, PGBD2, TCTN1, OR11A1, CECR7, CMSS1, PATE4, ASB4, SLC14A2, DNAJC10, ANKLE1, LHFPL5, ZNF280D, SCART1, ALG11, EFCAB12, KYNU, IQCF3, UGGT2, ABCC9, ALPK1, FAM221A, TOGARAM2, HLA-DQA1,
CA5B, FAM47E, SHPRH, PKD1L2, SUCLG2P4, PPP5D1P, EPB41L4A, ATXN7L3, TEX35, AP4S1, ZNF431, CYP3A5, CRYBB2P1, PPIAL4G, MAB21L3, MMS22L, NPAP1, U2AF2, APH1A, ZNF891, UNC80, KLF8, PRDM7, FER, DMAC2L,
CFAP92, FOXL2NB, TPTEP1, KIAA2012, HYKK, XAF1, HLA-L, MPV17L, SDF4, ZNF621, GNB1, ZFP14, MOGS, SULT1C5P, GNB2, PEAK1, SZRD1, PRKCSH, TLE5, ARHGAP28, CCDC148, STK3, USP33, MTO1, REV3L,
EIF4E, MINK1, NUCB1, RAB35, CHMP4B, GSG1, BAG6, DNAJC5, DPY19L2P2, ADAMTS16, RAB5C, UPF1, SKINT1L, GTF2IP7, NFE2L1, NELFB, ZBTB8B, ZNF26, PPP1R9B, RBM28, ISY1-RAB43, OR4A14P, RGSL1, SFXN2, N4BP2L2,
WFDC1, GANAB, MBD5, TRAF7, GYG2P1, ZNF667, ARHGDIA, ZNF675, GRINA, GNRHR2, KLRD1, ZNF124, PPIP5K2, RAB6C-AS1, MGAT4C, LAMP1, ZNF793, RAB1B, ANKEF1, HSD17B2, OPRM1, CEP43, ZNF774, CA5A, ZNF713,
PRKACA, VPS13B, PACRGL, SBF1, TAOK2, UTS2B, METTL21A, CAPNS1, TCF23, SBSPON, PTPA, YKT6, ZNF445, WHAMMP2, MRPS5, PLEKHA5, KIF6, LRRC57, ZNF429, TMEM259, INSL6, GLB1L3, AKT1, GOLGA2P5, DRC8,
PNPLA6, PCSK5, INPPL1, HNRNPL, ACBD7, PRPF19, NME7, NPFFR1, OR7D2, CTDNEP1, PLEKHM2, PGM5P2, ERF, FAM227A, PRRC2A, CENPB, FGGY, DNTTIP2, KPNA5, AGO3, TFE3, CIC, F2RL3, SEC61A1, NACC1
